Gene set: Insulin-Like Growth Factor Binding Protein 3
Species: Homo sapiens
Database: Enrichr library PhenGenI Association 2021
Set type: genes mapped to variants associated with a trait
Resource: https://www.ncbi.nlm.nih.gov/gap/phegeni

Genes (102):
ANK2 ARHGAP5-AS1 BBS2 BMP2 CACTIN CACTIN-AS1 CAMK1D CASQ2 CASR CCN5 CDC123 CDH4 CDH5 CEND1P1 CICP17 CLDN23 CLEC16A CREBBP CTBP2P4 DDX18P4 DLGAP1 DLGAP1-AS3 DNAI7 ENC1 EPS15P1
ERBB3 F2RL1 FBXO15 FCSK FHDC1 FTLP15 GNL2 GPSM3 GREB1 GRK5 GRK5-IT1 HACE1 HCG4P11 HEXB HLA-F-AS1 HMGN1P19 HS6ST3 IGFBP3 IL1RN ISCA1P6 KCNK15 KIF26A LAYN LINC00308 LINC01500
LOC101927712 LOC102723446 LOC730338 MAPK15 MAPK6P2 MFHAS1 MIR548AV MMD2 MPRIP NACC1 NEDD4 NOTCH4 NPM1P10 NUBP2 NUBPL OGFOD1 PAK6 PANK4 PAX3 PKN3 PKNOX2 PLEKHG4B POM121L12 PRTG RASGEF1A
RFC5 RNA5SP279 RNA5SP331 RNA5SP428 RNY4P17 RPL22P7 RPL23AP28 RPL31P35 RPL32P13 RPL7AP30 SCGB2B2 SCGB2B3P SH3RF1 SMARCA2 SNX29 SORCS2 SPON1 SQOR TBL2 TFDP1 TMEM132D TMEM82 TREX1 TSC2 TTC4P1
VSTM2A-OT1 ZDHHC20P1
